Organism: Rattus norvegicus
Source: Gene Ontology annotations
Aspect: biological process
Evidence codes: IEA electronic annotation; ISO sequence orthology; ISS sequence or structural similarity

Genes annotated directly (4):
- Gart (phosphoribosylglycinamide formyltransferase, phosphoribosylglycinamide synthetase, phosphoribosylaminoimidazole synthetase): involved in, IEA
- Paics (phosphoribosylaminoimidazole carboxylase and phosphoribosylaminoimidazolesuccinocarboxamide synthase): involved in, ISS; ISO
- Ppat (phosphoribosyl pyrophosphate amidotransferase): involved in, IEA
- Shmt1 (serine hydroxymethyltransferase 1): involved in, ISO

Further genes annotated to more specific terms (6):
- Ada (adenosine deaminase)
- Aprt (adenine phosphoribosyl transferase)
- Hprt1 (hypoxanthine phosphoribosyltransferase 1)
- Prps1 (phosphoribosyl pyrophosphate synthetase 1)
- Prps1l1 (phosphoribosyl pyrophosphate synthetase 1-like 1)
- Prps1l3 (phosphoribosyl pyrophosphate synthetase 1-like 3)

GO term: purine nucleobase biosynthetic process
The chemical reactions and pathways resulting in the formation of purine nucleobases, one of the two classes of nitrogen-containing ring compounds found in DNA and RNA, which include adenine and guanine.
Identifier: GO:0009113
Synonyms: purine base anabolism; purine base biosynthesis; purine base biosynthetic process; purine base formation; purine base synthesis
Parent terms: is a purine nucleobase metabolic process; is a nucleobase biosynthetic process; is a purine-containing compound biosynthetic process
Child terms with annotated genes: purine nucleobase salvage (3); adenine biosynthetic process (2); guanine biosynthetic process (1); hypoxanthine biosynthetic process (5); xanthine biosynthetic process (1)
